Organism: Mus musculus
Source: TFLink, small-scale evidence

Targets (1):
- Keap1 (kelch-like ECH-associated protein 1): inferred by curator [TRRUST]; PMID 29087512, 20173742

Transcription factor: Gtf2h1 (general transcription factor II H, polypeptide 1)
